Organism: Homo sapiens
Source: Enrichr library DepMap CRISPR GeneDependency CellLines 2023
Set type: genes whose CRISPR knockout reduces the fitness of a cancer cell line
Resource: https://depmap.org/

Genes (197):
AAAS ABHD11 ACSL3 ADAMTSL5 AKR1B15 AMY2A ANKRD11 APEX2 AQP7 ARHGAP11A ARL4D ARPC5 ATMIN ATP5MC1 ATRN BAZ1B BCAR1 BET1 BIRC6 BLTP2 BMPR1A BRAT1 C19orf25 CDC25B CDH24
CDS2 CEPT1 CFDP1 CITED4 CNOT2 CNOT7 CNOT9 COG6 CRYGD CTDNEP1 CYFIP1 DDA1 DEFB129 DERL1 DERL2 DLG5 DROSHA DUXA EDC4 EEFSEC EGLN1 ELMO2 EPM2AIP1 EPOP EXOC8
EXTL3 FAR2 FERMT2 FGFR1OP2 FZR1 GGNBP2 GLRX3 GOLGA6L6 GOT2 GPAT2 GSDMA H2AC25 H3C11 HECTD1 HNRNPA1L2 HOXB9 ILK INTS13 INTS15 ITGAV ITGB5 KATNB1 KCND3 KCNMB4 KDM1A
KLF16 KMT5B KRAS KRT33A KRTAP4-9 KRTAP9-9 LENG1 LRRC37A3 LST1 MAEA MAPRE1 MARCKS MARK2 MIX23 MOG MPDU1 MRPS35 MZT2A NASP NCKAP1 NDE1 NDUFA5 NFE2L3 NME2 NUP35
NUTM2A OR4K1 PABIR1 PI4KB PIK3CA PKN2 PLEKHM1 PNISR POGZ POLQ POLR3D PRAMEF18 PSENEN PSTK PTK2 PTRH1 PTTG1 RAB7A RFC1 RGPD4 RHOA RHOG RMND5A RNF168 RPRD2
RRP36 RSAD1 RSRC2 SDHAF1 SEC62 SEPSECS SERF2 SETD2 SINHCAF SLC39A10 SMARCA2 SMIM3 SNRNP48 SOCS3 SOFU1 SOWAHC SPMAP1 SPTLC2 SPTSSA SRSF9 SSBP3 SSX5 STAMBP STAT5A SVBP
SYNPO2L TAC4 TACC3 TADA2A TBC1D10C TBL1X TCERG1 TEAD1 TEN1 TIPARP TLN1 TMEM185B TMEM41B TMSB10 TNKS TNPO1 TNS2 TOR2A TOX4 TRMT61B UBE2H UBE2V1 UBIAD1 UFM1 VCL
VOPP1 VPS16 VPS29 VPS39 VPS4B WASHC3 WDR26 WDR73 WDR83OS WSB2 XAGE3 XKR8 XYLT2 YEATS2 ZBTB7A ZC3H13 ZFAND5 ZFX ZNF174 ZNF236 ZNF468 ZZZ3

Set: OV7
